Disease: microcephaly with or without chorioretinopathy, lymphedema, or mental retardation
Species: Rattus norvegicus
Database: Alliance of Genome Resources disease annotations
Description: A syndrome characterized by variable expression of microcephaly, ocular disorders including chorioretinopathy, congenital lymphedema of the lower limbs, and mild to moderate intellectual disability.
Identifier: DOID:0060349
Synonyms: CDMMR syndrome; chorioretinal dysplasia-microcephaly-mental retardation syndrome; KIF11-RELATED CONDITION; KIF11-RELATED DISORDERS; lymphedema and retinal folds with ficrocephaly and microphthalmos; lymphedema and retinal folds with microcephaly and microphthalmos
Parent terms: is a autosomal dominant disease; is a intellectual disability; is a microcephaly; is a syndrome; is a lymphedema; is a Facies; is a Retinal Dysplasia
Evidence codes: IEA electronic annotation

Associated genes (1):
- Kif11 (kinesin family member 11): implicated via orthology, IEA based on KIF11 (Hsa), Klp61F (Dme)
